GO term: regulation of cellular response to drug
Species: Candida tropicalis MYA-3404
Database: Gene Ontology annotations
Description: Any process that modulates the frequency, rate or extent of cellular response to drug.
Identifier: GO:2001038
Parent terms: is a regulation of cellular process; is a regulation of response to drug
Regulates: regulates cellular response to xenobiotic stimulus
Child terms with annotated genes: negative regulation of cellular response to drug (1); positive regulation of cellular response to drug (1)
Aspect: biological process
Evidence codes: IEA electronic annotation

Genes annotated directly: acts upstream of or within, IEA (6):
CTRG_01589 NCB2 RAP1 TAC1 UPC2 ZNC1

Further genes annotated to more specific terms (2):
MRR2, STB5
